Coffin-Siris syndrome 11
Rattus norvegicus, Alliance of Genome Resources disease annotations

A Coffin-Siris syndrome characterized by global developmental delay and impaired intellectual development associated with hypotonia, feeding difficulties, and variable dysmorphic features that has material basis in heterozygous mutation in the SMARCD1 gene on chromosome 12q13.12.

Identifier: DOID:0112372
Synonyms: CSS11
Parent terms: is a Coffin-Siris syndrome
Evidence codes: IEA electronic annotation

Associated genes (1):
- Smarcd1 (SWI/SNF related BAF chromatin remodeling complex subunit D1): implicated via orthology, IEA based on SMARCD1 (Hsa)
